sweet taste receptor activity
Mus musculus, Gene Ontology annotations

Combining with soluble sweet compounds to initiate a change in cell activity. These receptors are responsible for the sense of sweet taste.

Identifier: GO:0033041
Parent terms: is a taste receptor activity
Aspect: molecular function
Evidence codes: IBA biological aspect of ancestor; IDA direct assay; IEA electronic annotation; ISO sequence orthology

Genes annotated directly (2):
- Tas1r2 (taste receptor, type 1, member 2): contributes to, IEA; ISO | enables, IDA PMID:11509186
- Tas1r3 (taste receptor, type 1, member 3): contributes to, IBA; IEA; ISO
